Organism: Schizosaccharomyces pombe
Source: PomBase single-locus phenotype annotations

Genes whose perturbation gives this phenotype (4):
- cta4 (P-type calcium transport ATPase Cta4): cta4delta (deletion, Substance quantification) PMID:22132152
- pek1 (MAP kinase kinase Pek1): pek1-DD (amino_acid_mutation, Overexpression, Substance quantification) PMID:16928959
- ccr1 (NADPH--hemoprotein reductase): ccr1delta (deletion, Enzyme assay data) PMID:32571823
- pck2 (protein kinase C Pck2): pck2+ (wild_type, Overexpression, Enzyme assay data) PMID:11016847

Further genes annotated to more specific terms (7):
ppb1 cta3 pkd2 prz1 orb6 pmc1 trp1322

Phenotype: increased cellular calcium level
A cell phenotype observed in the vegetative growth phase of the life cycle in which the amount of calcium ion measured in a cell is higher than normal.
Identifier: FYPO:0001198
Synonyms: increased cellular calcium ion level; increased cellular calcium level during vegetative growth
Parent terms: is a increased level of substance in cell during vegetative growth; is a altered cellular calcium level
Child terms with annotated genes: increased cytosolic calcium level (7)
